Set: PMC2981097__F2
Species: Homo sapiens
Database: Harmonizome dataset PFOCR Pathway Figure Associations 2024
Description: Double strand DNA repair: Homologous recombination and Non-homologous end joining (Pathway Figure Optical Character Recognition, )
Study: PMC2981097
Link: https://pfocr.wikipathways.org/figures/PMC2981097__F2.html
Set type: pathway
Association: protein-pathway associations extracted from figures in published literature
Measurement: association by literature curation

Genes (19):
AR, ATM, BRCA1, BRCA2, BRIP1, H2AX, LIG4, MRE11, PALB2, RAD21, RAD50, RAD51, RAD52, RAD54L, TP53, XRCC2, XRCC3, XRCC4, ZNF350
